# regulation of root development

Organism: Arabidopsis thaliana
Source: Gene Ontology annotations
Aspect: biological process
Evidence codes: IBA biological aspect of ancestor; IDA direct assay; IEA electronic annotation; IGI genetic interaction; IMP mutant phenotype; ISS sequence or structural similarity

Any process that modulates the frequency, rate or extent of root development.

Genes annotated directly (64):
- AGB1 (GTP binding protein beta 1): involved in, IGI with XLG3 PMID:18397373
- AGP30 (arabinogalactan protein 30): involved in, IMP PMID:14535889
- AT1G33760 (Integrase-type DNA-binding superfamily protein): involved in, IMP PMID:37553544
- AT1G59835 (DNA-directed RNA polymerase II subunit RPB1-like protein): involved in, IMP PMID:24179096; ISS; IBA
- AT1G72180 (Leucine-rich receptor-like protein kinase family protein): involved in, IGI with XIP1 PMID:25324386
- AT2G12646 (PLATZ transcription factor family protein): involved in, IMP PMID:31801996
- AT2G23440 (uncharacterized protein): involved in, IDA PMID:24179096; IMP PMID:24179096; IBA
- AT2G35612 (copper amine oxidase family protein): involved in, IMP PMID:24179096; ISS; IBA
- AT2G43230 (Protein kinase superfamily protein): acts upstream of or within, IMP PMID:30967269
- AT3G10080 (RmlC-like cupins superfamily protein): involved in, IEA
- AT3G24240 (Leucine-rich repeat receptor-like protein kinase family protein): involved in, IMP PMID:27001831; IEA
- AT3G50610 (DNA-directed RNA polymerase II subunit RPB1-like protein): involved in, IDA PMID:24179096; IMP PMID:24179096; IBA
- AT3G59350 (Protein kinase superfamily protein): involved in, IMP PMID:33909893
- AT3G60650 (uncharacterized protein): involved in, IMP PMID:22815541
- AT4G25250 (Plant invertase/pectin methylesterase inhibitor superfamily protein): involved in, IMP PMID:25826258
- AT4G26540 (Leucine-rich repeat receptor-like protein kinase family protein): involved in, IMP PMID:27001831; IEA
- AT4G28460 (uncharacterized protein): involved in, IMP PMID:25188390
- AT4G35987 (S-adenosyl-L-methionine-dependent methyltransferases superfamily protein): involved in, IMP PMID:24285794
- AT4G37290 (uncharacterized protein): involved in, IMP PMID:25188390
- AT5G01170 (hypothetical protein (DUF740)): involved in, IMP PMID:28652362
- AT5G15080 (Protein kinase superfamily protein): acts upstream of or within, IMP PMID:34935965
- AT5G26700 (RmlC-like cupins superfamily protein): involved in, IBA; IEA
- AT5G44585 (uncharacterized protein): involved in, IDA PMID:35639812
- AT5G48940 (Leucine-rich repeat transmembrane protein kinase family protein): involved in, IMP PMID:27001831; IEA
- AT5G61750 (RmlC-like cupins superfamily protein): involved in, IEA
- AT5G66815 (uncharacterized protein): involved in, IDA PMID:24179096; IMP PMID:24179096; IMP PMID:27296247; IBA
- AT5G66816 (DNA-directed RNA polymerase II subunit RPB1-like protein): involved in, IMP PMID:24179096; ISS; IBA
- ATX1: involved in, IMP PMID:25205583
- BRX (DZC (Disease resistance/zinc finger/chromosome condensation-like region) domain containing protein): involved in, IMP PMID:23882276; IMP PMID:28652362
- EMB2757 (Transducin/WD40 repeat-like superfamily protein): involved in, IMP PMID:22345493
- ERF71 (Integrase-type DNA-binding superfamily protein): acts upstream of or within, IMP PMID:28698356
- EXO70C1 (exocyst subunit exo70 family protein C1): acts upstream of or within, IMP PMID:20943851
- G2484-1 (G2484-1 protein): involved in, IMP PMID:37676567
- GL22 (germin-like protein subfamily 2 member 2 precursor): acts upstream of or within, IMP PMID:22960910 | involved in, IBA; IEA
- GLP10 (germin-like protein 10): involved in, IBA; IEA
- GLP5 (germin-like protein 5): acts upstream of or within, IMP PMID:22960910 | involved in, IBA; IEA
- GLP7 (germin-like protein 7): involved in, IEA
- GLP8 (germin-like protein 8): involved in, IBA; IEA
- GSO1 (Leucine-rich repeat transmembrane protein kinase): involved in, IMP PMID:24123341; IEA
- GSO2 (Leucine-rich repeat transmembrane protein kinase): involved in, IMP PMID:24123341; IEA
- IMPA-1 (importin alpha isoform 1): involved in, IMP PMID:37676567
- IMPA-2 (importin alpha isoform 2): involved in, IMP PMID:37676567
- JMJ14 (JUMONJI 14): involved in, IMP PMID:31826870
- LTI78 (low-temperature-responsive protein 78 (LTI78) / desiccation-responsive protein 29A (RD29A)): involved in, IDA PMID:19470100
- MAKR5 (membrane-associated kinase regulator): involved in, IMP PMID:27354416
- miPEP165a: involved in, IDA PMID:25807486
- MYB68 (myb domain protein 68): acts upstream of or within, IMP
- NOXY2 (uncharacterized protein): involved in, IMP PMID:17369372
- OBP2 (Dof-type zinc finger DNA-binding family protein): involved in, IMP PMID:23057675
- OPS (LOW protein: UPF0503-like protein, putative (DUF740)): involved in, IMP PMID:23882276; IMP PMID:28652362
- PXMT1 (S-adenosyl-L-methionine-dependent methyltransferases superfamily protein): involved in, IMP PMID:26768601
- RAP2.12 (uncharacterized protein): acts upstream of or within, IMP PMID:28698356
- RGF1 (root meristem growth factor 1): involved in, IMP PMID:31801996
- RGF2 (root meristem growth factor-like protein): involved in, IMP PMID:25856240
- RGF4 (root meristem growth factor-like protein): involved in, IMP PMID:22421050
- RGF6 (root meristem growth factor): involved in, IMP PMID:22421050
- RGF9 (root meristem growth factor): involved in, IMP PMID:22421050
- UBP12 (ubiquitin-specific protease 12): involved in, IMP PMID:29339500; IEA
- UBP13 (ubiquitin-specific protease 13): involved in, IMP PMID:29339500; IEA
- UPB1 (transcription factor UPBEAT protein): acts upstream of or within, IMP PMID:21074051 | involved in, IBA
- XIP1 (Leucine-rich repeat transmembrane protein kinase family protein): involved in, IGI with AT1G72180 PMID:25324386
- XLG3 (extra-large GTP-binding protein 3): involved in, IGI with AGB1 PMID:18397373
- ZAT11 (C2H2 and C2HC zinc fingers superfamily protein): acts upstream of or within, IMP PMID:25163803
- ZAT6 (6): involved in, IGI PMID:17631527

Genes annotated directly: involved in, ISS (5):
AT1G16950, AT1G29290, AT1G31670, AT1G49800, AT2G40530

Genes annotated directly: involved in, ISS; IBA (5):
- AT1G47485 (carboxy-terminally encoded peptide protein)
- AT2G23445 (uncharacterized protein)
- CEP10
- CEP7
- CEP8

Further genes annotated to more specific terms (28):
MYB22, CTR1, AT4G37295, PEN3, AT1G18740, PKL, MYB100, RGF5, RGF3, IAA8, SKP2B, RGF8, PIN6, RFC3, RGF7, FLP, IAA9, AT3G02242, CRY1, REF6, CLE6, EXO70B1, SHW1, ETO1, MYB88,
PUCHI, MYB93, CLE18

Identifier: GO:2000280
Parent terms: is a regulation of developmental process
Regulates: regulates root development
Child terms with annotated genes: regulation of post-embryonic root development (37)
